Organism: Homo sapiens
Source: Enrichr library DGIdb Drug Targets 2024
Set type: protein targets of a drug or compound
Resource: https://dgidb.org/

Genes (80):
TAPBP, PTH, DDIT3, ME3, CYP1A2, TBXAS1, ACE, CXCL8, HLA-DPB1, TSC1, TNFRSF11A, FGF2, NTRK1, LTC4S, EYA1, TMEM196, ADORA1, PTGER3, UGT1A6, NECAB1, COL26A1, F2R, PPARG, CYP4F11, CYP4F2,
GSTP1, GP6, TSPEAR, IRS2, THRA, PTGS1, ZDHHC3, ITGA2B, FAS, PLCG1, WDR24, NAT1, AGT, GFAP, HLA-DRB1, FCER1G, CHIA, AGAP3, CYP24A1, PIK3CA, HLA-DQB1, PTGS2, JMJD8, HGF, SLC30A9,
FSIP1, CYP2C9, HMOX1, NAT2, ZBTB22, CDH13, B4GALT2, AFP, TLR3, F13A1, NOS3, ADAMTSL4-AS1, CEP68, SLC6A12, HLA-DPB2, NRG1, COL18A1, CYP3A4, CYP2D6, KRTAP10-4, IL1B, CDH15, PTGIR, MYOM2, PTGER2,
LPA, ECHS1, IL4, PLA2G4A, TGFB1

Set: ASPIRIN
